Gene set: Spinal Cord Injury Mus musculus WP2432
Species: Mus musculus
Database: Enrichr library WikiPathways 2016
Set type: genes taking part in a curated pathway
Resource: http://www.wikipathways.org/index.php/Download_Pathways

Genes (96):
Tacr1, Cxcl10, Gadd45a, Slit1, Gfap, Ifng, Cdk1, Cdk4, Mapk3, Casp3, Efnb2, Ccnd1, Tnfsf13b, Il4, Xylt1, Fos, Rtn4, Slit3, Gap43, Selp, Gja1, Ccng1, Aqp4, Prkca, Fkbp1a,
Ptpra, Trp53, Cxcl2, Pla2g6, Ntn1, Nos2, Rb1, Klk8, Pdyn, Ltb, Cxcl3, Il6, Rhoa, Mag, Ncan, Rtn4r, Mbp, Nox4, Ptprz1, Omg, Il1b, Mmp9, Mapk1, Ccr2, Ltb4r1,
Vcan, Tgfb1, Ppp3ca, Tlr4, Zfp36, Vim, Cd47, Il1r1, Tnf, Egr1, Col4a1, Epha4, Ngfr, Il1a, Pirb, Plxna2, Anxa1, Btg2, Cspg4, Cdk2, Arg1, Mmp12, Chst11, Nr4a1, Rgma,
Pla2g5, Rhob, Sox9, Rock2, E2f1, Bdnf, Il2, Myc, Sema6a, Grin1, Gdnf, CCL13, Col2a1, Fcgr2b, Bcan, Icam1, Tnfsf13, E2f5, Nos1, Rhoc, Slit2
